Organism: Homo sapiens
Source: Harmonizome dataset GO Biological Process Annotations 2025
Set type: biological process
Association: gene-biological process associations from curated gene annotations
Measurement: association by literature curation

Genes (7):
CACNA1S, CASQ2, GSTM2, RYR1, RYR2, RYR3, SLC8A1

Gene list: cellular response to caffeine
Any process that results in a change in state or activity of a cell (in terms of movement, secretion, enzyme production, gene expression, etc.) as a result of a caffeine stimulus. Caffeine is an alkaloid found in numerous plant species, where it acts as a natural pesticide that paralyzes and kills certain insects feeding upon them. (Gene Ontology, GO_0071313)
Link: http://amigo.geneontology.org/amigo/term/GO:0071313
